# positive regulation of striated muscle cell differentiation (GO:0051155)

Organism: Homo sapiens
Source: miEAA, GO Annotations indirect mature

microRNAs (2):
- hsa-miR-124-3p
- hsa-miR-125a-3p
